GO term: bis(5'-nucleosyl)-tetraphosphatase (asymmetrical) activity
Species: Xenopus tropicalis
Database: Gene Ontology annotations
Description: Catalysis of the reaction: P(1),P(4)-bis(5'-nucleosyl)tetraphosphate + H2O = NTP + NMP. Acts on bis(5'-guanosyl)-, bis(5'-xanthosyl)-, bis(5'-adenosyl)- and bis(5'-uridyl)-tetraphosphate.
Identifier: GO:0004081
Parent terms: is a bis(5'-nucleosyl)-tetraphosphatase activity
Aspect: molecular function
Evidence codes: IBA biological aspect of ancestor; IEA electronic annotation

Genes annotated directly (1):
- nudt2 (nudix hydrolase 2): enables, IEA; IBA
